SOX4 (Homo sapiens): relations recorded in MSigDB transcription factor motif sets

SOX4 has its expression controlled by AHR [PMID 22034498]; ALX1; CDX2; CEBPA [PMID 32623605]; DBP; DDIT3; EGR2; ELK1; ESRRA; FOXA1; GFI1; HOXA9; IL10; IRF7; MAX; MAZ; MEF2A; MEIS1; MSX1; MYC; NF1; ONECUT1; PAX4; PAX6; PDX1.
SOX4 has its expression controlled by PITX2; POU1F1; POU3F2; POU6F1; PTF1A; REPIN1; SOX9; SP1; STAT1; TCF3; TEF; TGIF1; TP53; TRAF4; ZEB1; ZHX2.